# anesthetics

Organism: Homo sapiens
Source: Harmonizome dataset GeneRIF Biological Term Annotations
Set type: biological term
Association: gene-biological term associations from literature-supported statements describing functions of genes
Measurement: association by literature curation

Genes (11):
VCAM1, GABRE, SCN5A, GRIN1, BCHE, GABRA1, CXCL8, GRIN2B, APOE, HMOX1, TNF
